# phosphate ion transport (GO:0006817)

Organism: Caenorhabditis elegans
Source: WormEnrichr library GO Biological Process 2018
Set type: genes annotated to a Gene Ontology biological process

Genes (11):
- C14C10.1 (Phosphate carrier protein, mitochondrial)
- C33F10.12 (Phosphate carrier protein, mitochondrial)
- F01G4.6 (Phosphate carrier protein, mitochondrial)
- pitr-1 (Phosphate transporter)
- pitr-2 (Phosphate transporter)
- pitr-3 (Phosphate transporter)
- pitr-4 (Phosphate transporter)
- pitr-5 (Phosphate transporter)
- pitr-6 (Phosphate transporter)
- slc-25A10 (Mitochondrial dicarboxylate carrier)
- T05F1.8 (Phosphate carrier protein, mitochondrial)
